# PRDM1

Organism: Homo sapiens
Source: Harmonizome dataset Pathway Commons Protein-Protein Interactions
Set type: interacting protein
Association: protein-protein associations from low-throughput or high-throughput protein-protein interaction data
Measurement: association by data aggregation

PR domain containing 1, with ZNF domain. This gene encodes a protein that acts as a repressor of beta-interferon gene expression. The protein binds specifically to the PRDI (positive regulatory domain I element) of the beta-IFN gene promoter. Transcription of this gene increases upon virus induction. Two alternatively spliced transcript variants that encode different isoforms have been reported. [provided by RefSeq, Jul 2008] (NCBI Entrez Gene Database, 639)

Genes (23):
PIAS1, IRF2, HDAC1, HDAC2, PRMT7, HSP90AB1, MS4A1, HSP90AA1, IRF1, ATXN1, TLE5, IRF4, TLE1, ELAVL1, EHMT2, SENP1, TLE2, H1-1, PRMT5, CDC37, SUMO1, KDM1A, H3C15

Link: http://www.ncbi.nlm.nih.gov/gene/639
